Organism: Danio rerio
Source: Gene Ontology annotations
Aspect: molecular function
Evidence codes: IDA direct assay; IEA electronic annotation

Genes annotated directly (1):
- iyd: enables, IDA PMID:24153409; IEA

GO term: iodotyrosine deiodinase activity
Catalyzes the reaction: 2 iodide + L-tyrosine + 2 NADP+ = 3,5-diiodo-L-tyrosine + H+ + 2 NADPH. Note that this activity has only been demonstrated in the direction of 3-deiodination. 3-bromo-L-tyrosine and 3-chloro-L-tyrosine can also be used as substrates.
Identifier: GO:0140616
Parent terms: is a oxidoreductase activity, acting on X-H and Y-H to form an X-Y bond
